Organism: Homo sapiens
Source: Enrichr library Rummagene transcription factors
Set type: gene sets mined from supplementary tables of open-access papers
Resource: https://rummagene.com/

Genes (310):
ABCB7, ABCD1, ACOT9, ACSL4, AFF2, AIFM1, AKAP17A, AKAP17BP, ALG13, AMER1, AMMECR1, AMOT, AP1S2, APOO, APOOL, AR, ARAF, ARHGEF6, ARHGEF9, ARMCX1, ARMCX2, ARMCX3, ARMCX4, ARMCX5, ARMCX5-GPRASP2,
ARMCX6, ATG4A, ATP11C, ATP6AP1, ATP6AP2, ATP7A, ATRX, BCAP31, BCOR, BCORL1, BEX4, BGN, BIRC8, BRCC3, BRWD3, C1GALT1C1, CA5B, CASK, CCDC120, CCDC22, CD99, CD99L2, CDK16, CDKL5, CENPI,
CETN2, CHIC1, CHM, CHST7, CLCN5, CSTF2, CTPS2, CUL4B, DDX3X, DHRSX, DIAPH2, DKC1, DLG3, DMD, DNASE1L1, DOCK11, DYNLT3, EDA2R, EFNB1, EIF1AX, EIF1AY, EIF2S3, EIF2S3B, ELF4, ELK1,
ENOX2, ERCC6L, F8, FAM120C, FAM199X, FAM3A, FAM50A, FANCB, FGD1, FGF13, FHL1, FLNA, FMR1, FOXO4, FTSJ1, FUNDC1, FUNDC2, G6PD, GABRE, GDI1, GEMIN8, GLA, GNL3L, GPC4, GPKOW,
GPR173, GPRASP2, GRIA3, GRIPAP1, GRPR, GSPT2, GTPBP6, HCCS, HCFC1, HDAC6, HDAC8, HDX, HEPH, HMGB3, HMGN5, HNRNPH2, HTATSF1, HUWE1, IDS, IGBP1, IGBP1C, IL13RA1, IL13RA2, IQSEC2, IRAK1,
JADE3, KCND1, KDM5C, KDM6A, KIF4A, KIF4B, KLHL15, LAGE3, LAMP2, LAS1L, LDOC1, LRCH2, MAGED1, MAGED2, MAGEH1, MAGT1, MAMLD1, MAP7D3, MBNL3, MBTPS2, MECP2, MED12, MED14, MID1, MID1IP1,
MID2, MMGT1, MORC4, MORF4L2, MOSPD1, MOSPD2, MPP1, MSL3, MSN, MTMR1, NAA10, NAP1L3, NHS, NHSL2, NONO, NSDHL, NUDT10, NUDT11, NXT2, OCRL, OPHN1, OTUD5, PABPC5, PDHA1, PDK3,
PGK1, PGRMC1, PHF6, PHF8, PHKA1, PHKA2, PIGA, PIN4, PIR, PJA1, PLCXD1, PLP2, PLS3, PLXNA3, PLXNB3, POLA1, PPP1R3F, PRDX4, PRICKLE3, PRKX, PRKY, PRPS1, PRPS2, PRRG1, PUDP,
RAB39B, RAB9A, RAP2C, RBBP7, RBM10, RBM3, RBM41, RBMX, RBMX2, RGN, RLIM, RNF113A, RP2, RPGR, RPL36A, RPL39, RPS4X, RPS6KA3, RPS6KA6, RRAGB, SAT1, SCML2, SH3BGRL, SH3KBP1, SLC10A3,
SLC16A2, SLC25A43, SLC25A5, SLC35A2, SLC38A5, SLC6A8, SLC9A6, SLC9A7, SMARCA1, SMC1A, SMIM10L1, SMS, SNX12, SPIN4, SRPX, SRPX2, SSR4, STAG2, STARD8, STK26, SUV39H1, SYAP1, SYTL4, TAB3, TAF1,
TAF1L, TAF9B, TBC1D25, TBC1D8B, TBL1X, TBL1Y, TCEAL3, TCEAL5, TCEAL7, TCEANC, TFE3, THOC2, TIMM17B, TIMP1, TMEM164, TMEM185A, TMEM47, TMSB4X, TRAPPC2, TREX2, TRMT2B, TRO, TSC22D3, TSPAN6, TSPYL2,
TXLNG, UBA1, UBE2A, UBL4A, UBQLN2, UPF3B, UPRT, USP11, USP9X, UTP14A, UTP14C, VAMP7, VBP1, VMA21, WDR13, WDR44, WDR45, XIAP, XPNPEP2, YIPF6, YY2, ZBTB33, ZC4H2, ZDHHC9, ZFX,
ZMYM3, ZNF182, ZNF185, ZNF275, ZNF280C, ZNF449, ZRSR2, ZRSR2P1, ZXDA, ZXDB

Gene set: PMC9932992-mmc7.xlsx-S6E-Table S6E Per-gene Per-Sample AR Data Fibroblasts AR
Study: PMC9932992
